montelukast
Homo sapiens, DSigDB

Evidence: ChEMBL activity

Targets (5):
- CYP1A2 (cytochrome P450 family 1 subfamily A member 2)
- CYP2C19 (cytochrome P450 family 2 subfamily C member 19)
- CYP2C9 (cytochrome P450 family 2 subfamily C member 9)
- CYP2D6 (cytochrome P450 family 2 subfamily D member 6 (gene/pseudogene))
- CYP3A4 (cytochrome P450 family 3 subfamily A member 4)
